Organism: Mus musculus
Source: Mouse Genome Informatics, Mammalian Phenotype annotations of single-gene genotypes

Genes whose perturbation gives this phenotype (5):
- Atp11a (ATPase, class VI, type 11A): Atp11a<tm1a(KOMP)Wtsi>/Atp11a<tm1a(KOMP)Wtsi>
- Col2a1 (collagen, type II, alpha 1): Col2a1<Lpk>/Col2a1<+> PMID:22028304
- Enpp1 (ectonucleotide pyrophosphatase/phosphodiesterase 1): Enpp1<asj>/Enpp1<asj>
- Tcf7l2 (transcription factor 7 like 2, T cell specific, HMG box): Tcf7l2<tm1a(EUCOMM)Wtsi>/Tcf7l2<tm1a(EUCOMM)Wtsi>
- Zeb1 (zinc finger E-box binding homeobox 1): Zeb1<tm2Yhi>/Zeb1<tm2Yhi> PMID:9389660

Further genes annotated to more specific terms (1):
Bmpr1b

Phenotype: abnormal elbow joint morphology
any structural anomaly of the joint that connects the forelimb zeugopod and stylopod skeletons
Identifier: MP:0013945
Synonyms: abnormal articulatio cubiti morphology; abnormal cubital region joint morphology
Parent terms: is a abnormal synovial joint morphology; is a abnormal forelimb joint morphology
Child terms with annotated genes: elbow dislocation (1)
